Organism: Homo sapiens
Source: Enrichr library TargetScan microRNA 2017
Set type: predicted targets of a microRNA
Resource: http://www.targetscan.org/

Genes (1329):
A1CF, AADACL3, AAGAB, AAK1, AARS2, ABCA13, ABCB5, ABCC1, ABCC2, ABHD15, ABHD3, ABI1, ABITRAM, ABLIM1, ABR, ABTB2, ACACB, ACADSB, ACBD5, ACKR2, ACOX3, ACTN2, ACTR10, ADAM22, ADAMTS1,
ADAMTS15, ADAMTS2, ADAMTS4, ADAMTS8, ADAR, ADCY7, ADD2, ADGRA2, ADGRB3, ADGRD1, ADGRE2, ADH6, ADIPOQ, AEBP2, AFAP1L1, AFDN, AFF2, AGO1, AGPAT4, AJAP1, AJUBA, AK4, AKAP11, AKNA, ALDH6A1,
ALDOB, ALG9, ALPK3, ALS2, AMMECR1L, AMOTL1, AMPD3, ANAPC4, ANGEL1, ANGEL2, ANGPTL1, ANGPTL2, ANK1, ANKFY1, ANKRD33B, ANKRD34C, ANKRD50, ANO5, AP1G1, AP1S2, AP3M1, AP5Z1, APBB2, APLNR, APLP2,
APOL2, APOL6, APPBP2, AQP4, ARAP3, ARGFX, ARHGAP23, ARHGAP25, ARHGAP26, ARHGAP29, ARHGAP32, ARHGEF12, ARHGEF28, ARHGEF37, ARL13A, ARL17A, ARL2BP, ARL3, ARMC2, ARNT, ASIC1, ATAD3B, ATF5, ATG14, ATG4A,
ATMIN, ATOSA, ATP2A2, ATP5MC3, ATP6V1A, ATXN1, ATXN3, ATXN3L, ATXN7, ATXN7L1, ATXN7L3, AVPR1B, B3GALNT2, B3GALT5, B3GAT1, B3GLCT, BAALC, BAIAP2L1, BAK1, BAZ2A, BCKDHA, BCL11B, BCL2L11, BCL2L15, BCLAF3,
BCO2, BDH2, BDKRB2, BEAN1, BEND3, BEST4, BLOC1S5, BMP3, BMPR1B, BRCA1, BRICD5, BRWD3, BTBD2, BTF3L4, C14orf119, C17orf107, C1orf226, C1orf94, C1QTNF3, C2orf68, C2orf69, C6orf120, C6orf62, C8orf48, C9orf152,
CA5B, CACNA1C, CAMK2A, CAPN14, CAPN2, CAPRIN1, CARD8, CASZ1, CAVIN2, CBFB, CBX1, CC2D2A, CCDC141, CCDC142, CCDC170, CCDC198, CCDC85B, CCDC88A, CCDC90B, CCKBR, CCN4, CCNT2, CCPG1, CCR1, CCR9,
CCRL2, CD109, CD4, CDC40, CDC50A, CDC7, CDCP1, CDH13, CDK17, CDK5R1, CDNF, CDO1, CDS2, CDV3, CEACAM5, CEBPA, CELF2, CELF3, CELF6, CELSR1, CENPB, CENPK, CENPO, CEP126, CEP170,
CEP44, CERT1, CFAP418, CFAP44, CFAP69, CHIC1, CHL1, CHM, CHMP2B, CHMP3, CHRNA10, CHST14, CHURC1, CIAO3, CILK1, CLASP2, CLCN4, CLEC2D, CLIC4, CLIC5, CLMN, CNKSR3, CNOT6, CNOT6L, CNR1,
CNR2, CNTD1, CNTF, CNTNAP3B, COL12A1, COL24A1, COL8A2, COMMD2, COQ10A, CORIN, CORO1C, COX11, COX14, CPED1, CPN2, CPPED1, CPSF7, CR1, CREB3L3, CREBRF, CREG2, CRISPLD2, CRKL, CRNKL1, CRNN,
CRTAP, CS, CSF2RA, CSNK1G1, CSPG4, CSRNP3, CTDSPL2, CTNND1, CTSK, CTU1, CX3CL1, CXCL16, CYB5R3, CYCS, CYP1A1, CYP2W1, CYP3A7, CYS1, CYSLTR2, CYTL1, DAAM2, DAXX, DBF4, DBT, DDHD1,
DDX17, DDX46, DDX47, DDX6, DERL3, DHH, DHRS7B, DHX34, DHX8, DIRAS2, DISC1, DLG2, DLGAP2, DMXL1, DNA2, DNAAF9, DNAJB2, DNAJC18, DNAJC25, DNAJC30, DNM1L, DOCK8, DOCK8-AS1, DSG1, DSG3,
DSTYK, DTNA, DUSP23, DUSP4, DYNAP, DYNC1LI1, DYRK2, EDAR, EEF1E1, EFNB3, EFR3A, EFR3B, EHBP1, EIF2S3, EIF4A2, EIF5AL1, ELAPOR1, ELAPOR2, ELK4, ELMO1, EMILIN3, ENTPD1, ENTPD7, EPB41L4A, EPB41L4B,
EPCIP, EPDR1, EPG5, EPGN, EPHA4, EPHA7, EPM2A, EPM2AIP1, ERBB4, ERC1, EREG, ESCO1, ESR1, ESRP1, ETF1, EXOC8, F13A1, F5, FABP2, FADS6, FAF2, FAM107A, FAM120C, FAM124A, FAM169A,
FAM199X, FAM222B, FASTKD2, FAXDC2, FBN2, FBP2, FBXL20, FBXL5, FBXO24, FBXO36, FBXO48, FCGR2A, FCHSD2, FCMR, FDX1, FERMT1, FEZ1, FGD4, FGD5, FGF11, FGFBP3, FHIP2A, FIGN, FIGNL1, FKBP1A,
FKTN, FLRT1, FLRT2, FMN1, FMO2, FNBP1L, FOXD2, FOXF1, FRA10AC1, FRAS1, FREM2, FUT9, FXN, FXR1, FYRD1, FZD5, G3BP2, G6PC1, GABRA4, GABRA6, GABRB2, GAGE1, GALNT12, GALNT14, GALNT2,
GALNT6, GALNT7, GALP, GANAB, GAPVD1, GAREM2, GASK1B, GATA6, GATD1, GCC1, GCFC2, GCLM, GDAP1, GDAP2, GDPD5, GEMIN5, GFRA1, GGA2, GGCX, GHR, GIGYF2, GJA3, GLE1, GLO1, GLTP,
GLUL, GNAI3, GNPNAT1, GOLGA3, GOLGA6L1, GOLGA6L10, GOLGA6L6, GOLGA6L9, GOSR1, GPAM, GPC3, GPCPD1, GPR137B, GPR137C, GPR6, GPR65, GPRC5A, GRAMD1C, GREM2, GRIA3, GRIK3, GRK3, GRM6, GRPEL2, GSE1,
GSK3B, GSTM4, GTF2H1, GTPBP10, GULP1, H2AX, H2BC18, HDAC4, HDAC9, HDHD2, HEATR1, HECTD2, HELZ, HES2, HEY2, HIPK2, HLA-DPB1, HM13, HMG20A, HMGA2, HMGB1, HMGCLL1, HMGCR, HNF1A, HNRNPDL,
HNRNPU, HNRNPUL2, HOOK1, HOOK3, HOXA4, HOXB7, HOXC5, HOXD3, HPF1, HRH4, HS6ST2, HS6ST3, HSD17B11, HSDL2, HTR2C, HUNK, HYCC2, IFFO2, IFIT2, IFNLR1, IGFN1, IKZF4, IL17A, IL17REL, IL18R1,
IL31RA, IL4R, IL6R, IL6ST, ILDR2, IMPG2, ING1, INO80D, INPP4A, INPP4B, INPP5F, INSM1, INTS5, INTS6, IPO7, IPO9, IPPK, ISL1, ITGA5, ITGB7, ITPR1, IVNS1ABP, IYD, JAKMIP2, JAKMIP3,
JAM2, KALRN, KANSL1, KANSL1L, KATNAL1, KBTBD4, KCNC1, KCNC2, KCND2, KCNE3, KCNG3, KCNH1, KCNJ10, KCNJ5-AS1, KCNK10, KCNMA1, KCNMB1, KCNQ5, KDM1B, KDM4B, KDM5A, KDM5B, KDM5C, KDSR, KEAP1,
KIAA0319, KIAA0930, KIAA1549, KIAA1614, KIF13B, KIF1B, KIF21A, KIF5C, KLF6, KLF9, KLHL42, KLHL5, KMO, KPNA4, KPNA6, KRAS, KRT74, KRTAP5-8, KRTAP9-2, KRTAP9-3, KRTAP9-4, KRTAP9-8, KRTAP9-9, KSR1, KSR2,
KYAT3, L3MBTL3, LAMP2, LANCL1, LAPTM5, LBR, LCE1C, LCMT2, LCOR, LDAF1, LDLRAD2, LEP, LETM1, LETM2, LIFR, LIN54, LIN7C, LINC02872, LINC03122, LMLN, LMO4, LONRF2, LOX, LPIN2, LPP,
LRAT, LRATD2, LRPPRC, LRRC2, LRRC3, LRRC4, LRRC55, LRRC57, LRRK2, LRRN2, LRRTM4, LTB4R, LTB4R2, LUC7L3, LURAP1, LURAP1L, LYPD6, LYRM7, MAB21L4, MAF, MAL, MANEA, MANEAL, MAP2K3, MAP3K13,
MAP3K2, MAP9, MAPK10, MAPT, MARCHF1, MARCHF6, MARK4, MASP1, MATN1, MAVS, MBNL3, MBOAT1, MBOAT7, MBTD1, MC1R, MCM10, MCMDC2, MCTP1, MCTS1, MDM2, MDN1, MEAK7, MECOM, MED27, MED8,
MELTF, MEP1A, MET, METAP1, METTL6, METTL8, MEX3A, MFAP3, MFAP5, MFN2, MGAT5B, MIB1, MICOS10, MITF, MMAA, MMP14, MMP16, MMP20, MMP25, MMP8, MMRN2, MOB1B, MOB3A, MOB3B, MORC1,
MORC4, MOSPD1, MPEG1, MPPED2, MPV17, MPV17L2, MREG, MRPL19, MRPL30, MRPL52, MRPS18A, MSL1, MTAP, MTERF4, MTHFD1L, MTM1, MTMR3, MTMR9, MTR, MTSS2, MTURN, MUC13, MXD3, MYCBP, MYCBP2,
MYH14, MYLK, MYO1F, MYOCD, MYSM1, N4BP2, NAA25, NAA38, NADK2, NAGS, NAV1, NCBP1, NCEH1, NCMAP, NDC1, NDFIP1, NDOR1, NDUFAF4, NEBL, NECAP1, NEU1, NFE2L1, NFIA, NHEJ1, NHLRC2,
NHLRC3, NHLRC4, NIP7, NIPAL2, NIPAL3, NIT1, NKD1, NKX2-1, NLRP11, NMNAT2, NMT2, NNT, NOS1AP, NPAS3, NPR3, NPTXR, NR2F2, NR3C1, NR3C2, NRIP1, NSA2, NSD2, NSF, NSL1, NSMAF,
NT5DC1, NTRK2, NUDT4, NUFIP1, NXPH2, NXT2, OCLN, OCRL, ODF2, ODF2L, ONECUT2, OPA3, OR51E2, OR7D2, ORC4, ORC5, ORMDL2, OTUD4, OTULINL, OXSR1, P2RY2, P3H4, PAIP2B, PAK5, PAPOLB,
PAQR8, PARD3B, PARG, PARP9, PARPBP, PARVA, PAX6, PAXBP1, PAXX, PBOV1, PCDH12, PCDH7, PCGF5, PCLO, PDCD2, PDE10A, PDE11A, PDE2A, PDE4D, PDE5A, PDE7A, PDE7B, PDIA3, PDIK1L, PEAK1,
PELI1, PELI2, PER2, PERP, PEX13, PGAP1, PGAP2, PGM2L1, PGM3, PHACTR2, PHAX, PHC1, PHF14, PHKB, PI4K2A, PIEZO2, PIM1, PITX3, PKD1, PKD2, PKLR, PLA2G12A, PLA2G4E, PLA2G6, PLA2G7,
PLAA, PLAG1, PLAGL2, PLCXD3, PLEKHA2, PLEKHA6, PLEKHA8, PLEKHG4, PLEKHH1, PLGLB1, PLGLB2, PLRG1, PLS3, PLXNA4, PLXNB1, PM20D1, PMF1, PMP22, PNP, POC1B, PODXL, POLD3, POLH, POLR1B, POLR1F,
POLR3A, POLR3B, POU2F1, POU4F2, POU6F1, PPARD, PPARGC1B, PPM1A, PPM1E, PPP1R15B, PPP1R1A, PPP1R1B, PPP1R3B, PPP2R5A, PPP2R5C, PPP3CA, PPP3CB, PPP3R2, PRICKLE2, PRKAA2, PRKACB, PRKCA, PRKCB, PRMT2IP, PRMT8,
PRPF38A, PRPF4, PRR16, PRRG1, PRSS35, PRTG, PSEN1, PSG2, PSG3, PSG5, PSG6, PSG9, PSIP1, PSMA5, PSMB9, PTCHD1, PTCHD4, PTER, PTGFR, PTHLH, PTPN12, PTPN20, PTPN21, PTPRB, PTPRM,
PTPRO, PUS10, QKI, RAB15, RAB36, RAB3B, RAB3C, RAB3IP, RAB9B, RABL3, RAD17, RAD18, RAD51B, RAD9B, RALGAPB, RALGDS, RALGPS1, RALYL, RAP2A, RAPGEF5, RARB, RASA4, RASGRP3, RASL12, RASSF6,
RBFA, RBM12, RBM20, RBM27, RBM33, RBM43, RBM8A, RBMS2, RBMS3, RBMX, RBMXL1, RBMXL2, RBMXL3, RCOR3, RD3, REEP3, RETREG1, REXO1L1P, RFNG, RFT1, RFWD3, RGPD1, RGS3, RHOG, RIC8B,
RIMKLA, RIMS1, RMDN1, RNASE11, RND3, RNF103-CHMP3, RNF112, RNF138, RNF149, RNF150, RNF167, RNF170, RNF186, RNF213, RNF216, RNMT, RPA1, RPA4, RPAP3, RPL31, RPRD1A, RPRD1B, RPS6KA5, RPS6KC1, RRP15,
RRS1, RSL1D1, RSPH4A, RSRC2, RTL6, RTN2, RTN4IP1, RUBCN, SACM1L, SALL1, SAMD12, SAMD5, SAMD8, SAMHD1, SAP30L, SAR1B, SARAF, SAYSD1, SBF2, SC5D, SCD, SCEL, SCN2A, SCN3B, SCRN1,
SCUBE3, SDAD1, SEC14L3, SEC23IP, SEC24A, SEC62, SEH1L, SEL1L, SEMA3G, SEMA5A, SEMA6A, SEPSECS, SERAC1, SERBP1, SERPINA10, SERPINB13, SETD7, SF3A3, SF3B6, SFN, SGCB, SGCD, SGPL1, SGSM3, SH2B3,
SH3PXD2A, SH3TC2, SHANK3, SHC1, SHC3, SHC4, SHE, SHISA2, SHOX2, SIAE, SIK2, SKA2, SLAMF8, SLC10A2, SLC13A5, SLC16A14, SLC19A2, SLC1A2, SLC22A23, SLC22A3, SLC22A7, SLC22A9, SLC24A1, SLC24A2, SLC24A4,
SLC25A15, SLC25A17, SLC25A2, SLC2A10, SLC2A13, SLC36A3, SLC39A2, SLC39A3, SLC5A5, SLC67A2, SLC8A1, SLIT2, SMAD4, SMARCA5, SMCR8, SMG6, SMOC1, SMYD1, SNAPIN, SNN, SNRNP25, SNX13, SNX19, SOCS4, SOCS5,
SORD, SORT1, SOWAHD, SOX12, SP8, SPACA1, SPAG16, SPAG17, SPAG9, SPAST, SPATS2L, SPRED1, SPRING1, SPTBN1, SPTSSA, SRGAP2, SRPK1, SRR, SRSF1, SS18L1, SSC4D, SSH1, SSH2, SSX2IP, ST3GAL3,
ST6GAL2, ST8SIA1, ST8SIA3, STAC, STAMBP, STAT3, STIL, STIMATE, STK17A, STK35, STOM, STON1, STRN3, STX7, STXBP1, STXBP4, STXBP5, SULF1, SULT1E1, SUSD5, SYNC, SYNPO, SYNPO2, SYNPR, SYT13,
SYT2, SYT7, TAF11, TAF1C, TAF8, TAFA5, TAOK1, TARBP1, TBC1D12, TBC1D22B, TBC1D23, TBX18, TCAIM, TCEAL6, TCEANC2, TCOF1, TDRD6, TEC, TECPR1, TECPR2, TENM4, TENT5A, TENT5C, TET2, TET3,
TEX2, TEX261, TFCP2L1, TFPI2, TGFA, TGFBR2, TGFBR3, THRB, THSD7A, THUMPD3, TIMP4, TIPE1, TJP2, TLCD4, TLL2, TM2D2, TM4SF18, TMBIM1, TMCO1, TMED5, TMEM106A, TMEM106B, TMEM114, TMEM120B, TMEM130,
TMEM135, TMEM140, TMEM14EP, TMEM170B, TMEM184A, TMEM196, TMEM213, TMEM230, TMEM232, TMEM237, TMEM245, TMEM263, TMEM40, TMEM50A, TMEM50B, TMEM87B, TMIGD1, TMOD2, TMPRSS11BNL, TMPRSS15, TMSB4Y, TMX3, TNFRSF11B, TNFRSF19, TNKS,
TNRC6B, TNRC6C, TOMM40L, TOMM70, TOR1AIP2, TOX4, TPD52, TPD52L3, TPI1, TPP1, TPP2, TRAK1, TRAK2, TRAM1, TRANK1, TRAPPC14, TRIM10, TRIM38, TRIM56, TRL-AAG2-3, TRMT9B, TRPC1, TRPS1, TSC1, TSEN2,
TSPAN11, TSPAN2, TSPYL6, TTC21B, TTN, TTYH1, TTYH3, TUBD1, TUSC3, TVP23C, TXNDC9, TYW3, UBA52, UBA6, UBE2G1, UBE2Q1, UBE2Q2, UBE4A, UBIAD1, UBLCP1, UBN2, UBXN7, UGT3A1, UHMK1, UNC5B,
UNC5C, UPF2, URB1, USH2A, USP1, USP36, USP53, UST, UTP4, UVRAG, VAMP2, VAPB, VGLL3, VGLL4, VIPR1, VMA21, VPS37A, VPS41, WDFY1, WDR25, WDR31, WDR33, WDR5B, WNT10B, WSCD1,
XAF1, XPO5, XRN1, YAP1, YOD1, YWHAE, YWHAQ, ZBTB10, ZBTB16, ZC3H12B, ZC3H4, ZC3H6, ZC3HC1, ZCCHC9, ZDHHC21, ZEB1, ZFHX4, ZFP14, ZFTRAF1, ZFX, ZFY, ZIC4, ZKSCAN7, ZNF117, ZNF133,
ZNF200, ZNF260, ZNF267, ZNF273, ZNF280B, ZNF37A, ZNF385C, ZNF43, ZNF441, ZNF470, ZNF502, ZNF561, ZNF593, ZNF607, ZNF618, ZNF639, ZNF678, ZNF681, ZNF696, ZNF704, ZNF714, ZNF770, ZNF850, ZNHIT6, ZNRF3,
ZSCAN31, ZSWIM6, ZXDA, ZXDB

Gene list: hsa-miR-4540
